Transcription factor: ZNF426 (zinc finger protein 426)
Species: Homo sapiens
Database: ChEA3 tissue library, brain
Content: genes co-expressed with the factor in samples of this tissue

Co-expressed genes (300):
OR7A3P, OR2W5, CYCSP43, ZNF286A, USP3, DCLRE1C, TOR1AIP2, RP11-1003J3.1, RP11-337C18.4, CAPZA1, CH507-216K13.1, TCF23, NHSL1, RP11-153M7.3, SCIN, RP11-757O6.7, SRSF6, SRSF3, H2AZ1, WTAP, PLCE1, PARP15, HELLS, MTCO3P28, DDX52,
ZNF793, RP4-635E18.9, RP11-307A17.2, SYT14, CSRP2, ZNF891, ING3, LSM12, TMSB15A, CNKSR3, PCDHB1, MDM4, CTD-2110K23.1, MAPK1IP1L, CHP1, CASP2, TRIM72, PAFAH1B2, C6orf62, RDH16, ZNF665, SRGAP1, SNRPG, SLC3A1, CKS2,
PAN3, ME2, NANOG, MOB1A, C4orf36, ENAH, ZNF397, IKZF3, ARF6, ORC6, ZNF430, SEC22A, ZNF26, EYS, NUDT19, EPPIN, SNRPE, ANKRD10, TMEM236, PPP1CB, PDE11A, LCLAT1, LDHAL6CP, TMEM33, LCOR,
ZNF556, MIER1, HMGN2, MMS22L, OCLN, ADNP, CA5A, PARD6B, AEBP2, SLFN12L, BIRC5, GCNT3, C5AR2, HCAR1, HTRA4, NUSAP1, ZNF738, CDKAL1, SLC30A7, RP11-229P13.2, PTPN7, TMTC3, ZGRF1, SLX4IP, RP11-222O23.1,
KIR3DX1, RPL21, TRIM73, HMGB2, MTPAP, RP11-248E9.1, TET1, GGNBP1, GJC1, RBMX, NIBAN3, EIF4E, AMD1P4, ZNF714, RP11-321E2.12, PRAMEF30P, C1orf56, SAG, ZNF557, ZBTB8B, ERCC4, OR7A18P, ZNF562, RP11-665E10.3, CYSLTR1,
RP11-56L13.4, SLC22A25, AC010468.3, RP5-905H7.4, DUX4L21, SET, TMEM209, RP11-567B20.1, RP11-244C20.2, RBMY2GP, OR4K13, OR5AP1P, RP11-325M4.2, TNRC6B, KRTAP25-1, AC004062.2, GSTA12P, USP9YP32, USP9YP7, EIF2S3, HMGB1, CHCHD2P4, CDY19P, OR2AI1P, AC010086.1,
PPP1R26P5, RP11-435I3.1, YPEL5P1, RP11-507F16.1, TOB1, OR4C2P, SLC20A1P3, SLC2AXP1, SLC20A1P2, BPY2, BPY2B, BPY2C, DEFB106A, RP11-80N2.2, RP4-775C13.3, RP11-373D7.1, KIR2DS5, OR8L1P, RNF138P2, RP11-1072C15.7, IGHVII-74-1, OR7G2, MS4A13, KRTAP9-7, DEFB105B,
OR8U3, FAM166AP2, OR4K17, CRIPTOP1, GS1-466O4.5, RPS27AP14, RP11-404F10.5, CHEK2P3, USP9YP12, GEMIN2P1, HERC2P8, XGY1, RP11-485B17.5, OR1M4P, UBQLN1P1, OR2A15P, RP11-468N14.4, DEFT1P, RP11-384D10.1, CTD-2267G17.2, IGHVIII-5-2, OR7A11P, PUDPP3, IGLVVI-25-1, OR4A50P,
SEPTIN14P1, RP1-197J16.1, REXO1L6P, CH17-223I5.1, RP5-1125M8.3, OR4A43P, AC092601.1, CTD-2526L21.2, RP11-561G1.3, RP11-609L23.3, IGHVIII-76-1, REXO1L4P, OR4A41P, RP11-864G5.8, OR5H1, RP11-536P16.8, IGKV1-32, AC012075.1, GS1-466O4.2, OR6K4P, CH17-223I5.10, IGHVII-15-1, IGLV3-26, IGKV3D-34, IGHVII-26-2,
RP11-189G24.2, CDY15P, IGHVII-22-1, IGLVI-68, KRTAP9-10P, RP1-43O17.2, RPL12P46, OR4R2P, RP11-23A22.1, ZNF736P2Y, MTCYBP8, KRTAP3-4P, DEFB127, RP11-15D14.2, RP11-80F22.16, IGHV3OR16-15, CDY8P, RP11-241N4.2, IGKV1D-32, KRT19P6, CTD-2351A8.1, IGHVII-49-1, CDY11P, AC010141.6, RP11-21G20.4,
TRAJ56, RP1-197J16.2, TSPY25P, OR5M9, USP9YP33, RP4-552O12.1, WBP1LP11, IGHVII-53-1, AC008984.5, REXO1L5P, RP11-170L3.6, IGKV3-25, DEFB128, B4GALNT2P1, RP11-428F18.2, CFTRP2, RP11-370P15.1, OR5BN1P, RP11-73B2.3, IGKV1-22, RP11-539D10.1, AL591704.9, IGKV2-14, IGHVII-62-1, RP1-276J11.3,
OR7G15P, RP11-341G2.3, DAZ3, RP11-167H9.1, RP1-249C1.1, ELOCP24, AC090955.5, RP11-536C10.2, RP11-575N15.1, AC008984.7, RP11-419N10.6, IGKV2D-10, DEFB106B, RP11-192B18.1, IGKV1-35, DFFA, CTD-2358C21.2, SSX11P, OFD1P13Y, AC006335.10, IGHV1OR15-9, CLUHP11, BNIP3P2, IGHV8-51-1, RBMY2CP
